transforming growth factor beta receptor signaling pathway (GO:0007179)
Mus musculus, miEAA, GO Annotations mature

microRNAs (1):
- mmu-miR-21a-5p
